# organism subdivision

Organism: Danio rerio
Source: FishEnrichr library Anatomy GeneRIF
Set type: genes linked to the term through PubMed papers that mention both

Genes (171):
114379, 192346, adrb2a, agr2, alcama, and1, and2, anln, aplnra, apol1, asic2, asic4a, asic4b, atp2b1a, b3glcta, bcl6aa, bdnf, bhlhe22, braf, cc2d2a, cd36, cdh1, celsr3, cftr, clrn1,
cntn1a, col12a1a, col14a1a, crb1, cryaa, ctnnb1, cxcl12a, cyp1a, cyp26b1, ddx39ab, dlx5a, dlx6a, dnmt1, dyrk1b, dzip1l, eaf1, eda, edar, egfl6, ehd1b, ehd3, emx3, ephb4a, fbln1, fgf16,
fgf19, fgf24, fgf8a, fgfr1a, fgfrl1a, fgfrl1b, fn1a, foxc1a, foxc1b, foxi2, foxi3a, foxi3b, foxo3b, frzb, gata1a, gcm2, gdf6a, gfap, gh1, gja1b, gli2a, guca1c, haus3, her12, her15.2,
her4.2, hey2, hmcn2, hps5, hsf4, ihha, ihhb, inaa, irf8, irx1a, irx3a, irx7, isl1a, itga8, itgb1a, jupa, kcnn1b, kera, kif5ba, klf8, l1camb, lama1, lama5, lbx2, lgr4,
lgr6, LOC100331704, LOC101885606, ltbp3, lum, lye, mdka, met, metap2b, mmp2, mmp9, myb, myh7, nkx2.7, nocta, noctb, npas4l, nphp4, nphs1, nr2e1, nr2e3, ntn2, ntn4, opn5, p2rx4a,
p4ha2, pak2a, parp3, pax1b, pax6b, pcdh1g18, pikfyve, plxnd1, pou5f3, ppp1r12a, prdm1a, prom1b, prrx1b, ptch1, ptch2, rab8a, rac1a, rap1b, ripply1, rock2a, rpz, sae1, smarca4a, sost, sox11b,
sox4a, sox9b, sp7, tal1, tbx1, tcf7, tet2, tet3, tfap2c, uhrf1, usp30, vangl2, vgll2a, wnt11, wnt4, wwtr1, yap1, zic1, zic2a, zic4, znf574
